GO term: release of sequestered calcium ion into cytosol by endoplasmic reticulum
Species: Bos taurus
Database: Gene Ontology annotations
Description: The directed movement of calcium ion from endoplasmic reticulum to cytosol.
Identifier: GO:1903514
Parent terms: is a release of sequestered calcium ion into cytosol
Child terms with annotated genes: release of sequestered calcium ion into cytosol by sarcoplasmic reticulum (8)
Aspect: biological process
Evidence codes: IEA electronic annotation; ISS sequence or structural similarity

Genes annotated directly (2):
- A0AAA9S9T4: involved in, IEA
- ITPR1 (inositol 1,4,5-trisphosphate receptor type 1): involved in, ISS

Further genes annotated to more specific terms (8):
CCL3 RYR2 TMEM38B RYR1 CCR5 TMEM38A FKBP1B NOL3
